Organism: Mus musculus
Source: Mouse Genome Informatics, Mammalian Phenotype annotations of single-gene genotypes

Genes whose perturbation gives this phenotype (3):
- Cfi (complement component factor i): Cfi<tm1Mcp>/Cfi<tm1Mcp> PMID:18202746
- Bsg (basigin): Bsg<tm1Tmu>/Bsg<tm1Tmu> PMID:25891969
- Cfh (complement component factor h): Cfh<tm1Mbo>/Cfh<tm1Mbo> PMID:12091909; Cfh<tm1Mbo>/Cfh<tm1Mbo> PMID:17517971; Cfh<tm1Mbo>/Cfh<+> PMID:12091909; 1 more

Phenotype: decreased circulating complement protein level
less than normal levels of the serum proteins that act sequentially to allow for the direct killing of microbes, the disposal of immune complexes, and the regulation of other immune processes
Identifier: MP:0020216
Parent terms: is a abnormal circulating complement protein level; is a decreased circulating protein level
